Structure: adult median bundle
Species: Drosophila melanogaster
Database: Alliance of Genome Resources curated wild-type expression
Description: Prominent tract located in the anterior midline of the adult brain (Ito et al., 2014). It emerges as a paired tract from a broad area around the esophagus, merging into a single tract at the tip of the flange and terminates in the superior medial protocerebrum (Ito et al., 2014). It contains fibers from neurons of the pars intercerebralis and axons projecting to the SMP and the crepine (Ito et al., 2014). It is composed of axons of the BAmas1/2 lineages (Lovick et al., 2013).
Identifier: FBbt:00003683
Synonyms: MBDL; meB
Parent terms: is a median bundle; part of adult brain

Genes expressed here (13):
- Dop1R1 (Dopamine 1-like receptor 1): (adult stage, in situ reporter) PMID:27760793
- drl (derailed): (adult stage, in situ reporter) PMID:22284910
- ey (eyeless): (adult stage, in situ reporter) PMID:15716359
- hec (hector): (adult stage, in situ reporter) PMID:22140564
- Ilp2 (Insulin-like peptide 2): (adult stage, in situ reporter) PMID:21209905
- Lgr3 (Leucine-rich repeat-containing G protein-coupled receptor 3): (pupal stage P7, in situ reporter) PMID:26884206; (pharate adult stage P14, in situ reporter) PMID:26884206; 8 more
- Nf1 (Neurofibromin 1): (adult stage, immunohistochemistry) PMID:21949657
- nrv1 (nervana 1): (adult stage, in situ reporter)
- Optix (optix): (adult stage, in situ reporter) PMID:21530258
- SLC22A (SLC22A family member): (adult stage, immunohistochemistry) PMID:27146270
- Thor (thor): (adult stage, in situ reporter)
- Tudor-SN (Tudor staphylococcal nuclease): (adult stage, in situ reporter)
- Unc-115a (Uncoordinated 115a): (adult stage, in situ reporter)
